Organism: Homo sapiens
Source: ChEA3 tissue library, lymphatic
Content: genes co-expressed with the factor in samples of this tissue

Co-expressed genes (300):
PCDHB5 AC009237.2 RP11-241F15.3 PRUNE2 IL1RAPL1 RP11-299A16.1 TMEFF2 DEUP1 MAGEA3 OR13K1P AC142525.1 RP11-137L10.5 MAGEA2 GAGE12F GAGE12G CARS1P2 MAGEA12 VCY VCY1B ZNF519P3 GPR158 CFAP69 AC133551.1 RP11-498E11.2 RP11-20I6.1
TP53TG3F USP54 HMGN1P12 TRAM1L1 HTR2C STEAP1 STEAP2 RP11-241F15.10 IGHV1OR15-6 RP11-744O11.2 DBT RP11-341B24.3 EFL1P2 NUDT12 USP24P1 OR8D1 PPP3CA MME TNFRSF19 VDAC2P1 ARHGEF26 STX19 RP11-810K23.9 TMEM125 NF1P2
ACP3 RP11-566K19.8 EEF1B2P8 WDR72 RLN1 OR52E7P RP11-419C19.3 COX7B2 NF1P9 EPHA6 DSC2 ZNF519P2 FOXA1 GTF2IP3 RP11-810K23.10 RP11-566K19.11 ZBBX DNASE2B RAB6C NF1P1 MAOA BDP1 RP11-476J6.1 FOXO3 MAGEA6
AP1M2 LAMA3 NBEAP1 GRK1 HOXB13 RP11-429A20.2 RP11-419C19.1 PTGFR PATE3 CSAG1 RP11-1J11.1 PHF2P2 GAGE13 HOXC13 RP11-32B5.2 RANBP3L SETD7 FBXL17 RP11-346C16.6 GTF2H2 ENDOD1 RP11-15B17.2 GRHL2 SACK1A ITPRID2
AR BCAP31P1 OR8B1P MIA3 CARTPT CLDN12 GAGE1 SYCE3 RP11-928F19.3 RNF225 OR8D2 SNX18P12 ARHGAP42P1 RP11-497H16.8 ANK3 RP11-678L1.1 CSAG4 RP11-712B9.5 PPFIA2 ERI2 OR52E4 FOXD4L5 OR52Q1P POTEC PRKD1
GULP1 TTC6 PRKAA1 RP11-241F15.1 CNTNAP4 GPRIN2 RPS26P5 CH17-38B12.4 KB-1562D12.3 CDRT15P10 OR1AA1P AC124312.1 OR13H1 OR11J2P MAGEA2B CYP4F30P RP11-673D15.7 RNF224 AMELX OTUD7B C1orf116 OR7E96P NKX3-1 GARIN6 RP11-629O19.1
OR8F1P DCTN4 RP11-846F4.10 ZNF840P ARFGEF3 ACACA POTEI CTC-830E23.1 RP11-478B11.2 SNX18P10 MYO6 RP11-1081M5.3 SP9 AC003989.3 CTD-2265D6.2 CMTM4 ARHGAP6 RP11-285M22.2 RP3-405J10.5 RP11-1315F8.2 RDH11 PKP3 ARHGAP42P2 SHROOM3 ZNF29P
RPL12P20 CLUL1 CYP4F27P CLGN RAB6D LDHAL6EP CLDN7 SLC30A4 RBBP8NL NCAM2 EPB41L4B TCAF1 RP11-268G12.2 CHPT1 RAB6C-AS1 CPNE3 MTND2P11 RWDD2A PDE10A APPBP2 AC018865.11 KLKP1 OCLN ZSCAN23 AMD1
KLHL1 LIMCH1 FKTN RP11-548K12.3 FOLH1 DYNC2H1 CTC-535M15.1 AKAP8P1 CSPG5 RP11-140C18.2 ZNF663P DSG2 CDS1 WNK3 ADGRG6 KLK4 ABCC4 CXADRP2 TMEM144 OR8B4 RP11-439M15.1 OR10D3 TP53TG3B NAALADL2 OR11J5P
SPDEF C9orf152 RP11-1281K21.1 CLCN3 CLDN8 TMEM52 SELENOI SYT4 NLGN1 RP11-512G4.1 RP11-400G3.3 SLC10A5 RP11-500K19.2 SNX18P2 CREB3L4 FOXD4 RP11-34H11.6 MAGEC2 DSEL ZFYVE16 CDK19 PRAC2 LIN7A ZNF454 RP5-1046G13.2
OR8B6P OR8G3 KDM6A PRAC1 LRBA SLC9A2 RP11-1084J3.3 RP11-599B13.9 ABHD2 PLA2G4F ZG16B RP11-173M1.5 SVIP MBOAT2 BNIP3P39 ATP5F1AP10 NETO1 STXBP5L EHF KCNN2 PLPP6 CSMD1 TTC8 PGM3 LUZP2
SCARB2 OR8X1P EDN2 MANEA IMPG1 RP11-139F4.2 SSX2IP CFL1P7 RP11-98H4.1 RP5-850E9.3 CTA-444M12.3 PEG3 SH3RF1 AIDA KCTD3 WI2-2118C23.2 SLC4A4 AC003989.4 RP11-726G23.12 DEFB126 MICU3 FNBP1L HOMER2 RP11-378J18.6 PODXL2

Transcription factor: ZNF728 (zinc finger protein 728)
